PD217539
Homo sapiens, Probes & Drugs

Targets (4):
- CA9 (carbonic anhydrase 9): biochemical pActivity 8.43
- CA1 (carbonic anhydrase 1): biochemical pActivity 6.56
- CA2 (carbonic anhydrase 2): biochemical pActivity 7.22
- CA12 (carbonic anhydrase 12): biochemical pActivity 8.15
